Organism: Homo sapiens
Source: ChEA3, GTEx co-expression library
Content: the 300 genes whose expression follows the factor's most closely across GTEx samples

Co-expressed genes (300):
ABCA2 CNP CADM4 PACS2 NKAIN2 CNTN2 FEZ1 S100B MVB12B ST18 FMNL2 GAL3ST1 SEC14L5 MAP6D1 TTYH2 SOX8 IL1RAPL1 NACAD KLHL32 LHPP MBP MAG SLAIN1 KCNMB4 CNTNAP4
MOG PLP1 C12orf76 CHADL PEX5L ASPA SEPTIN8 AGPAT4 JAKMIP2 QKI GPR62 TMEM144 ERMN CLDND1 CLASP2 UGT8 LINC03122 SH3TC2 GPM6B RAP1GDS1 TMC7 GPR37 NKX6-2 FAHD2CP STMN4
PLEKHB1 MTURN CMTM5 SCRN1 SECISBP2L FRMD5 PRR18 LINC01630 APLP1 LMCD1-AS1 TUBA1A BCAS1 ZFYVE16 NIPAL3 TMEM151A CEP97 TRIM2 PTPRD CARNS1 FA2H AMER2 LLGL1 LANCL1 LINC00639 SEPTIN4
ADARB2 FGF1 TBCB TMEM235 LINC01608 IGIP COLGALT2 SPOCK3 TMTC4 PAAF1 PAQR6 LINC00609 DBNDD2 GMFB LINC01877 RFTN2 PSRC1 MOBP MTCL3 CNDP1 HAPLN2 MAPK8IP1 DPYSL5 NIPA1 ENOPH1
RUFY2 ARHGAP21 SOX10 BDNF-AS RNF220 PMP2 CLIP2 GJC2 TMEM278 CORO2B NKX2-2 PAQR8 PIP4K2A TBC1D12 SYT9 LINC01102 ANLN PAQR4 TAFA5 SLCO1A2 MAP7 PCBP4 POLR2F CDK19 DNM3
DPYSL2 PLXNB3 IGSF8 PACC1 C10orf90 NCAM1 SVIP LGI3 TCEAL7 KIF6 NLGN3 SLC5A11 PXK JAKMIP3 DNAJB2 MARCKSL1 ZEB2 AGAP1 SIRT2 TP53INP2 FAM131B PKP4 DDHD2 SHTN1 LMTK1
CCP110 ENPP6 APBB1 SLC44A1 TMEFF1 DYNC1LI2 NTM-AS1 RAPGEF5 SYNJ2 DSCAML1 STOX2 FAM168A LINC02473 SERINC1 LINC01445 CERCAM PAFAH1B2 ATG4C PHACTR3 USP46 KCNK10 SYNDIG1 MPP2 SYT11 GPRC5B
PLLP GALNT13 PDE6B KCNJ10 PRRG1 RBM11 PCDH9 DNAJC6 TRAM1L1 ASPHD1 MRPS31P5 LINC00641 KIAA1755 ZNF708 OLIG2 LINC02226 MEGF10 QDPR GAS7 SLITRK2 NFASC SKA2 HDHD2 SLC24A2 GDF1
FAM178B LINC01978 MAP4 FUT8 PEA15 GFAP LINC01310 NTM ANKRD13B KCNH8 ANKRD40 RTKN CADM2 RASGEF1C ROGDI VSTM2B ELAVL3 OMG GET1 LINC00320 DIP2B KCNJ9 KIAA0408 SPAG9 ANKRD65
MTMR7 TPPP TMOD2 OLIG1 GNAZ MGAT3 TSC22D4 CDK18 LPAR1 SANBR SH3GL3 FAM181B POU3F2 SLC48A1 SCD5 DENND5A ANKS1B TTLL7 ZDHHC14 CPEB1 POU3F3 B3GAT1 HCG23 CTNNA3 ULK2
LINC01299 FAM171A1 BTBD3 NALCN SMIM13 OR2L13 PCDHA1 ELMO1 CPB2-AS1 LDLRAD4 IGSF11 TMEM229A MTMR10 C18orf32 ROM1 LRRC63 KCNK12 SH3TC2-DT SEPTIN7 EPB41L3 KIDINS220 CPEB1-AS1 PHYHIPL NCAM2 VXN
CNTN1 KLC1 LINC01103 NDRG2 HIPK2 RAB11FIP4 SLC35A5 FAM219A FAM124A TSR2 GPR173 APC2 B4GALNT4 NRXN1 ADORA1 GOLGA7 SORCS2 TMPRSS5 RASGRF1 GDI1 MAPRE2 QTMAN OPALIN ARHGAP22 GRID1

Transcription factor: ZNF536 (zinc finger protein 536)
